hypoxia and p53 in the cardiovascular system
Homo sapiens, Harmonizome dataset Biocarta Pathways

Link: http://cgap.nci.nih.gov/Pathways/BioCarta/h_p53hypoxiaPathway
Set type: pathway
Association: protein-pathway associations from curated pathways
Measurement: association by literature curation

Genes (21):
- NFKBIB (NFKB inhibitor beta)
- DNAJB1P1 (DNAJB1 pseudogene 1)
- AKT1 (AKT serine/threonine kinase 1)
- HIF1A (hypoxia inducible factor 1 subunit alpha)
- TAF1 (TATA-box binding protein associated factor 1)
- MDM2 (MDM2 proto-oncogene)
- CDKN1A (cyclin dependent kinase inhibitor 1A)
- GADD45A (growth arrest and DNA damage inducible alpha)
- TP53 (tumor protein p53)
- UBE2A (ubiquitin conjugating enzyme E2 A)
- FHL2 (four and a half LIM domains 2)
- HSPA1A (heat shock protein family A (Hsp70) member 1A)
- EP300 (EP300 lysine acetyltransferase)
- BAX (BCL2 associated X, apoptosis regulator)
- ATM (ATM serine/threonine kinase)
- ABCB1 (ATP binding cassette subfamily B member 1)
- MAPK8 (mitogen-activated protein kinase 8)
- RPA1 (replication protein A1)
- IGFBP3 (insulin like growth factor binding protein 3)
- HSP90AA1 (heat shock protein 90 alpha family class A member 1)
- HIC1 (HIC ZBTB transcriptional repressor 1)
